flower structural organization
Arabidopsis thaliana, Gene Ontology annotations

The process that contributes to the act of creating the structural organization of the flower. This process pertains to the physical shaping of a rudimentary structure.

Identifier: GO:0048461
Synonyms: flower structural organisation
Parent terms: is a developmental process involved in reproduction; is a anatomical structure arrangement; part of flower morphogenesis
Child terms with annotated genes: floral organ structural organization (1)
Aspect: biological process
Evidence codes: IEA electronic annotation; IMP mutant phenotype

Genes annotated directly (5):
- ABCB1 (ATP binding cassette subfamily B1): acts upstream of or within, IMP PMID:35512423 | involved in, IEA
- ABCB13 (P-glycoprotein 13): involved in, IEA
- TWD1 (FKBP-type peptidyl-prolyl cis-trans isomerase family protein): acts upstream of or within, IMP PMID:35512423
- ABCB19 (ATP binding cassette subfamily B19): acts upstream of or within, IMP PMID:35512423 | involved in, IEA
- BOB1 (HSP20-like chaperones superfamily protein): involved in, IMP PMID:19571304

Further genes annotated to more specific terms (1):
- AT4G30880 (Bifunctional inhibitor/lipid-transfer protein/seed storage 2S albumin superfamily protein)
